Phenotype: decreased ornithine level
Species: Mus musculus
Database: Mouse Genome Informatics, Mammalian Phenotype annotations of single-gene genotypes
Description: reduction in the amount of ornithine, an amino acid only rarely found in proteins, but which is important in living organisms as an intermediate in the reactions of the urea cycle and in arginine biosynthesis
Identifier: MP:0030648
Synonyms: reduced ornithine level
Parent terms: is a decreased amino acid level; is a abnormal ornithine level
Child terms with annotated genes: decreased circulating ornithine level (3)

Genes whose perturbation gives this phenotype (1):
- Otc (ornithine transcarbamylase): Otc<spf>/Y PMID:7828023

Further genes annotated to more specific terms (2):
- Oat (ornithine aminotransferase)
- Arg1 (arginase, liver)
